Organism: Homo sapiens
Source: Harmonizome dataset NURSA Protein Complexes
Set type: protein complex
Association: protein-protein complex associations by identification of protein in complex recovered using IP-MS
Measurement: protein complex by immuno-precipitation followed by mass spectrometry

Genes (138):
AHCTF1, ALYREF, ANAPC1, ATAD5, BLM, CCAR2, CCT2, CDC5L, CDK9, CHD8, CNOT1, DDB1, DDIT4, DDX17, DDX23, DDX3X, DDX3Y, DDX46, DDX5, DDX52, DIDO1, DSG1, DSP, DYNC1H1, ECT2,
EFTUD2, FNBP4, FUS, GSE1, GTF2I, GTF3C1, GTSE1, HCFC1, HEATR1, HLTF, HNRNPA1, HNRNPA2B1, HNRNPK, HNRNPM, HNRNPR, HNRNPU, HSP90AA1, HSP90AB1, HSPA1B, HSPA5, HSPA6, HSPA8, HSPB1, HSPD1, IQGAP1,
KDM1A, KHDRBS1, KIF18B, KIF23, KIFC1, KPNA1, LGALS7, LOC100130283, MATR3, MDC1, MED12, MKI67, NOLC1, NONO, NUMA1, PARP1, PBX2, PCBP1, PCBP2, PHF8, POLDIP3, POLR1A, POLR1B, POLR1C, POLR1G,
PRC1, PRDX1, PRKDC, PRPF3, PRPF31, PRPF40A, PRPF8, PSME3, PTBP1, RACGAP1, RANGAP1, RBM25, RBM39, RCOR1, RFC1, RFC2, RFC3, RFC4, RIF1, RPS6KB2, RUVBL1, RUVBL2, SART1, SCAF4, SCAF8,
SETX, SF3A1, SF3B1, SF3B2, SF3B3, SFPQ, SLTM, SNRNP200, SNRPA1, SNRPN, SP1, SRRM1, SRRM2, TAF15, TAF5L, TAF9, TBL1XR1, TBL3, TCOF1, TOP1, TOP2A, TOP2B, TPX2, TRIM21, TUBA1B,
TUBA3E, TUBB, U2AF1, U2AF2, UBAP2L, UBR5, UBTF, UGDH, USP39, VCP, WDR36, XRCC1, XRCC6

Gene set: CBC651 (AGAP3)
